Organism: Homo sapiens
Source: Harmonizome dataset HMDB Metabolites of Enzymes
Set type: metabolite
Association: protein-metabolite associations by manual literature curation
Measurement: association by literature curation

Genes (26):
APOC2, CEL, CES1, DGAT1, DGAT2, GPAT3, LIPC, LIPE, LIPF, LIPG, LPL, MGLL, MOGAT1, MOGAT2, MOGAT3, MTTP, P4HB, PLB1, PLIN4, PNLIP, PNLIPRP1, PNLIPRP2, PNLIPRP3, PNPLA2, PNPLA3,
PNPLA4

Set: TG(22:5(7Z,10Z,13Z,16Z,19Z)/20:5(5Z,8Z,11Z,14Z,17Z)/22:5(7Z,10Z,13Z,16Z,19Z))[iso3]
Link: http://www.hmdb.ca/metabolites/HMDB10552
